regulation of cell cycle process
Gallus gallus, Gene Ontology annotations

Any process that modulates a cellular process that is involved in the progression of biochemical and morphological phases and events that occur in a cell during successive cell replication or nuclear replication events.

Identifier: GO:0010564
Parent terms: is a regulation of cell cycle
Regulates: regulates cell cycle process
Child terms with annotated genes: regulation of sister chromatid cohesion (12); regulation of mitotic nuclear division (66); regulation of reciprocal meiotic recombination (1); negative regulation of cell cycle process (164); regulation of centriole-centriole cohesion (3); regulation of cytokinesis (55); regulation of DNA endoreduplication (4); regulation of spindle elongation (1); regulation of cytokinetic process (7); regulation of nuclear cell cycle DNA replication (7); regulation of meiotic nuclear division (12); regulation of mitotic centrosome separation (6); regulation of centrosome cycle (37); regulation of chromosome segregation (67); regulation of attachment of spindle microtubules to kinetochore (11); regulation of G0 to G1 transition (4); positive regulation of cell cycle process (131); regulation of spindle organization (31); regulation of cell cycle phase transition (232); regulation of mitotic chromosome condensation (2); regulation of meiotic cell cycle process involved in oocyte maturation (1); regulation of centriole elongation (4); regulation of mitotic nuclear envelope disassembly (1)
Aspect: biological process
Further genes annotated only to more specific terms: 389
Evidence codes: IBA biological aspect of ancestor; IEA electronic annotation

Genes annotated directly: involved in, IBA (4):
- A0A8V0YYW8
- ANKK1 (ankyrin repeat and kinase domain containing 1)
- INSM2 (INSM transcriptional repressor 2)
- USP44 (ubiquitin specific peptidase 44)

Genes annotated directly: involved in, IEA (9):
BIN1, DCUN1D3, E4F1, MYC, RPRD1B, SFRP1, SOX9, TXLNG, WAPL
